GO term: mRNA (2'-O-methyladenosine-N6-)-methyltransferase activity
Species: Xenopus tropicalis
Database: Gene Ontology annotations
Description: Catalysis of the reaction: S-adenosyl-L-methionine + m(7)G(5')pppAm = S-adenosyl-L-homocysteine + m(7)G(5')pppm(6)Am.
Identifier: GO:0016422
Parent terms: is a mRNA methyltransferase activity
Aspect: molecular function
Evidence codes: IEA electronic annotation

Genes annotated directly (1):
- pcif1 (phosphorylated CTD interacting factor 1): enables, IEA
